Organism: Homo sapiens
Source: Harmonizome dataset HMDB Metabolites of Enzymes
Set type: metabolite
Association: protein-metabolite associations by manual literature curation
Measurement: association by literature curation

Genes (34):
APOA1, APOA4, APOA5, APOB, APOC3, APOE, CD36, CEL, CES1, CETP, CPT1A, CPT1B, CPT2, DGAT1, DGAT2, LIPA, LIPC, LIPE, LIPF, LIPG, LPL, MGLL, MOGAT1, MOGAT2, MOGAT3,
MTTP, P4HB, PLB1, PNLIP, PNLIPRP1, PNLIPRP2, PNPLA3, PNPLA4, SLC27A1

Set: TG(20:3(5Z,8Z,11Z)/18:4(6Z,9Z,12Z,15Z)/18:3(6Z,9Z,12Z))
Link: http://www.hmdb.ca/metabolites/HMDB51305
